Charcot-Marie-Tooth disease type 4D
Homo sapiens, Rat Genome Database disease ontology annotations

A Charcot-Marie-Tooth disease type 4 that has material basis in homozygous mutation in the N-myc downstream-regulated gene-1 (NDRG1) on chromosome 8q24.

Identifier: DOID:0110186
Synonyms: Charcot-Marie-Tooth disease, demyelinating, autosomal recessive, type 4D; Charcot-Marie-Tooth disease, demyelinating, type 4D; Charcot-Marie-Tooth neuropathy, type 4D; CMT4D; hereditary motor and sensory neuropathy, LOM type; HMSN4D
Parent terms: is a Charcot-Marie-Tooth disease type 4; is a autosomal recessive disease; is a Refsum disease
Evidence codes: EXP inferred from experiment; IAGP association of genotype and phenotype; ISS sequence or structural similarity

Genes annotated directly (1):
- NDRG1 (N-myc downstream regulated 1): EXP from CTD; IAGP from ClinVar; IAGP from OMIM; 9 more
